GO term: embryonic cranial skeleton morphogenesis
Species: Xenopus laevis
Database: Gene Ontology annotations
Description: The process in which the anatomical structures of the cranial skeleton are generated and organized during the embryonic phase.
Identifier: GO:0048701
Synonyms: embryonic cranium morphogenesis
Parent terms: is a embryonic skeletal system morphogenesis; part of cranial skeletal system development
Child terms with annotated genes: embryonic viscerocranium morphogenesis (1)
Aspect: biological process
Evidence codes: IMP mutant phenotype

Genes annotated directly (1):
- irx5.L (iroquois homeobox 5 L homeolog): acts upstream of or within, IMP PMID:22581230

Further genes annotated to more specific terms (1):
lhx1.L
